oligo-1,6-glucosidase activity
Sus scrofa, Gene Ontology annotations

Catalysis of the hydrolysis of (1->6)-alpha-D-glucosidic linkages in some oligosaccharides produced from starch and glycogen by alpha-amylase, and in isomaltose. Releases a free alpha-D-glucose.

Identifier: GO:0004574
Parent terms: is a alpha-glucosidase activity
Aspect: molecular function
Evidence codes: IEA electronic annotation; ISS sequence or structural similarity

Genes annotated directly (1):
- SI (sucrase-isomaltase): enables, IEA; ISS
